# ERK1 and ERK2 cascade

Organism: Danio rerio
Source: Gene Ontology annotations
Aspect: biological process
Evidence codes: IMP mutant phenotype

A MAPK cascade containing at least the ERK1 or ERK2 MAP kinases. It starts with the activation of a MAP3K, and the consecutive activation of a MPK2K and of ERK1 or ERK2. The cascade can also contain an additional tier: the upstream MAP4K. The kinases in each tier phosphorylate and activate the kinase in the downstream tier. The ERK1/ERK2 cascade is activated by mitogens, growth factors, G protein-coupled receptors, and results in cellular responses such as cell proliferation, cell differentiation and development.

Genes annotated directly (1):
- itgb1a (integrin subunit beta 1a): acts upstream of or within, IMP (part of positive regulation of sprouting angiogenesis; part of positive regulation of vascular endothelial cell proliferation) PMID:27780917

Identifier: GO:0070371
Synonyms: ERK1 and ERK2 signaling pathway; ERK1 and ERK2 signalling pathway; ERK1/2 cascade; extracellular signal-regulated kinase 1/2 (ERK1/2) cascade; extracellular signal-regulated kinase 1/2 cascade
Parent terms: is a MAPK cascade
